Syncope
Homo sapiens, Harmonizome dataset CTD Gene-Disease Associations

Syncope refers to a generalized weakness of muscles with loss of postural tone, inability to stand upright, and loss of consciousness. Once the patient is in a horizontal position, blood flow to the brain is no longer hindered by gravitation and consciousness is regained. Unconsciousness usually lasts for seconds to minutes. Headache and drowsiness (which usually follow seizures) do not follow a syncopal attack. Syncope results from a sudden impairment of brain metabolism usually due to a reduction in cerebral blood flow. (Human Phenotype Ontology, HP_0001279)

Link: http://ctdbase.org/detail.go?type=disease&acc=MESH:D013575
Set type: disease
Association: gene-disease associations by manual literature curation
Measurement: association by literature curation

Genes (304):
SLC22A2, KCNH2, CYP3A4, TNF, FOS, CYP2D6, REN, CASP3, BAX, IL6, ABCB1, MAPK3, BCL2, MAPK1, NPPB, PRL, NPPA, AGT, CYP2C9, VEGFA, NOS2, CYP2C19, NUPR1, CAT, CYP1A2,
EDN1, TGFB1, DRD2, INHBE, BDNF, ADRB1, NOS3, AKT1, SLC22A1, NPY, CREB1, HTR2C, NR0B2, MYH7, IL1B, RELA, SOD1, EGR1, CCL2, ADRB2, TH, CYP2C8, AVP, CASP7, PENK,
GJA1, GDPD3, ASNS, NFKB1, INS, VCAM1, JUN, POMC, SLC2A3, SERPINA3, DEPP1, GSK3B, GSTP1, HMGCS1, SLC22A3, IL1A, ABCB11, FNDC4, HPN, MMP9, DUSP1, CYP3A5, PTGS2, MMP2, IL10,
CXCL8, DRD1, MAOA, IFNG, WIPI1, ASAH1, NR3C1, IGF1, MAPK14, ATP2A2, SOD2, ABCC2, PPARGC1A, IL4, FABP1, TP53, GAD1, HMOX1, CTNNB1, CALCA, CASP9, TAGLN, FOSB, ARC, CYP1A1,
ADRA2A, BCL2L1, FGF2, NR1I2, ICAM1, DBH, GFAP, MAPK8, FAS, LSS, CASP8, CDK5, JUNB, GNAS, G6PD, ABCC3, GAL, EGFR, ADORA1, BDKRB2, GRIK2, GAD2, CAMK2A, MAOB, LEP,
TAC1, CYBA, AP1S1, GH1, MPO, CRH, NEFH, CCND3, DRD3, CYP2B6, COL1A1, NCF1, OXT, SCN5A, CYCS, FASLG, HIGD1A, SREBF1, HCN4, CCND1, PLCB1, STAT3, JUND, UCP1, ADRB3,
PARP1, FOSL2, PRKCE, ABCC4, PKM, PPARG, HTR1A, NOS1, ACTA2, MYC, NFKBIA, NR3C2, DDIT3, GRK2, SLC6A3, HMGCR, SLC22A5, SLC6A4, RELN, ADORA2A, HOMER1, TGFB2, CDKN1A, CD36, SREBF2,
HRH1, NOX4, FKBP1B, CLU, SERPINE1, PPM1B, ADCY5, MYBPC3, IL2, RAPGEF4, ACE, EYA2, HTR1B, ABCG2, RGS4, SQSTM1, S100A9, LPL, CES2, GRIA1, EFNB3, EIF4E, RGS2, PLA2G4A, RAMP2,
CCL3, HTR2A, KDR, NR1D1, ADRA2B, COMT, TGFBR1, CAMK4, ANGPT2, ACHE, ATF3, KCND3, GRIK5, RGS8, ARRB2, ADRA1B, CFTR, COL3A1, APP, GRIA2, ATP1A1, APOA1, ALB, GPX1, APOE,
TSHB, NPTX2, SLC8A1, HTR1D, F3, PPP2CA, SLC22A4, GRIA3, NCAN, HEXA, THRA, ADIPOQ, ODC1, STAR, PLP1, MYH6, ATP6V1B2, NR4A2, FASN, PPARA, SYN2, PPP3CA, EGR2, PDK4, NREP,
TJP1, GATA4, CYP2E1, MAPK9, ADCY7, HPCAL1, CASP2, CEBPA, PTGDS, EFNA1, GABRA1, HSPD1, MAP2, SYK, CHRNA4, GSR, PECAM1, PRKCB, DUSP8, HSPB6, LDLR, EPO, PCSK1N, OGA, GSTM1,
ADRA1A, PTHLH, CALM2, CYBB, DCT, CYP1B1, INHA, SCD, LDHB, SLC2A1, CACNA1C, KCNQ1, MAS1, SYT4, LIN7B, CCN2, CFLAR, PALLD, GPAT3, MAP3K5, HSPA4, GOT2, PPP1R15A, EFNA5, DRD4,
TFRC, KCNA1, EIF1AX, IKBKB
